Bacterial Deoxy-manno-octulosonate cytidylyltransferase (Bact kdsB)
Therapeutic Target Database, clinical trial target

Gene: Bact kdsB
Synonyms: kdsB; CMP-KDO synthetase; CMP-2-keto-3-deoxyoctulosonic acid synthetase; CKS; 3-deoxy-D-manno-octulosonate cytidylytransferase
Class: Kinase
EC number: EC 2.7.7.38
Function: Activates KDO (a required 8-carbon sugar) for incorporation into bacterial lipopolysaccharide in Gram-negative bacteria.

Drugs by highest clinical status
Phase 3: UX-001 (inhibitor)
Investigative: Cmp-2-Keto-3-Deoxy-Octulosonic Acid (inhibitor); Cytidine-5'-Diphosphate (inhibitor); Cytidine-5'-Monophosphate (inhibitor)
